Organism: Mus musculus
Source: DoRothEA, low-confidence levels D and E
Confidence scale: A (highest, curated) to E (lowest, predicted from motifs or co-expression)

Confidence E, positive mode of regulation (46):
Actr5, Alkbh2, Ankrd54, Bivm, Bud13, Ccar2, Cstf1, Ercc5, Exosc2, Exosc9, Fbxo4, Gar1, Gemin2, Ints14, Lins1, Ndc1, Nol11, Nudcd2, Oxld1, Polr1c, Qtrt2, Rrp36, Rslcan18, Rsph4a, Saal1,
Setd6, Skic8, Slc25a17, Slc25a44, Spdye4a, Spdye4b, Sprtn, Tgds, Tmem209, Utp15, Vma12, Vps33b, Zbtb24, Zbtb49, Zfp287, Zfp324, Zfp65, Zfp7, Zfp78, Zfp941, Zscan25

Transcription factor: BC025920 (cDNA sequence BC025920)
